Organism: Homo sapiens
Source: Alliance of Genome Resources disease annotations
Evidence codes: IAGP association of genotype and phenotype

Associated genes (1):
- FHL1 (four and a half LIM domains 1): implicated, IAGP

Disease: reducing body myopathy 1A
A myopathy that is characterized by by the presence of intracytoplasmic inclusion bodies strongly stained by menadione-linked alpha-glycerophosphate dehydrogenase in the absence of substrate, alpha-glycerophosphate, with infantile or early childhood onset, and that has material basis in mutation in the FHL1 gene on chromosome Xq26.
Identifier: DOID:0080090
Synonyms: RBMX1A; severe X-linked reducing body myopathy 1A with infantile or early childhood onset; severe X-linked reducing body myopathy, early-onset
Parent terms: is a X-linked dominant disease; is a Reducing Body Myopathies
